miR-10-3p/1006-3p
Drosophila melanogaster, TargetScan Fly 7.2

Method: predicted from conserved seed matches in 3' UTRs; 8mer sites are usually the strongest, then 7mer-m8 and 7mer-A1

Predicted targets whose best site is 7mer-a1 (278):
14-3-3zeta, Abca3, Ac78C, Ace, AdamTS-A, Aef1, Agpat1, alien, alt, AOX1, AP-2alpha, AP-2mu, Ask1, Atat, Atet, ATP8B, axed, Axud1, B4, bcd, beat-IIIc, beat-Vb, bgm, BicC, BicD,
bma, brat, brp, by, Ca-beta, Ca-Ma2d, CadN, CadN2, CAH3, CanA-14F, CARPB, Cds, CG10598, CG11178, CG11406, CG12111, CG12605, CG12942, CG13045, CG13579, CG13615, CG13784, CG14408, CG14718, CG14762,
CG14866, CG15236, CG15472, CG15611, CG16717, CG16779, CG17321, CG17985, CG18265, CG30089, CG30158, CG3104, CG31522, CG3168, CG31798, CG32037, CG32152, CG32333, CG32512, CG32683, CG34176, CG34357, CG34376, CG3788, CG3955,
CG42323, CG42779, CG43366, CG43449, CG43707, CG43732, CG43783, CG43861, CG43901, CG44153, CG45078, CG45085, CG4612, CG46301, CG46310, CG46320, CG46385, CG5004, CG5065, CG5151, CG5516, CG5687, CG5890, CG6454, CG7453,
CG7483, CG7881, CG8026, CG8312, CG8468, CG8563, CG9304, CG9705, CG9855, ChT, cic, CNBP, cpx, ct, Cyp6a18, dally, Ddc, Delta, Dh31-R, DhpD, Dop1R2, Dph5, dpr12, dpr3, dpr9,
Drep1, Drl-2, Dscam3, dsd, dsh, Eaat2, Eaf, ed, eEF1alpha2, eIF4H1, Eip63E, Eip78C, Ets65A, f, FASN1, FER, Fili, flz, fmt, foi, for, Frq2, fz2, Galphao, Gdi,
GlcAT-I, GlyT, Gprk2, Grip84, HGTX, Hipk, hth, Hyccin, Ids, inc, inv, Irk1, Kebab, kek2, Klp10A, Klp67A, Kr, l(3)neo38, Lam, Lcp4, Liprin-beta, lncRNA:CR43337, Lnpk, Lsd-2, LysP,
mAChR-A, Magi, mam, mdy, Mgat3, Mi-2, Mlf, mnb, Mondo, MSBP, msn, mtd, mtgo, Myd88, Myo95E, Myt1, nAChRalpha1, nebu, NetB, Neto, Nipsnap, nmo, Notum, nub, nudC,
obe, Oct-TyrR, Octbeta3R, OtopLc, p23, para, parvin, Past1, Patronin, Pcif1, pcx, Pde1c, Pde9, Pex11c, PGAP5, PH4alphaEFB, pico, PIG-Wb, Pino, Ptip, Ptpmeg2, Pu, Pvf3, qm, Rab32,
ras, RasGAP1, Rchy1, Reps, Rgk1, rho, RhoGAP100F, RhoGAP15B, RhoGAP71E, Ric, Rilpl, S6k, sano, Sap47, sbb, SCaMC, sens-2, Shab, Shal, side, side-III, side-IV, side-V, side-VIII, sif,
slf, Socs16D, sona, spg, spn-B, Src64B, Srrm234, Ssdp, stc, Sytbeta, T48, tai, tamo, Tdc1, Teh4, tey, Tmtc2, tok, Toll-6, trio, TTLL15, Uggt, vg, Vha100-1, vir-1,
vnd, vvl, wg

Predicted targets whose best site is 7mer-m8 (149):
Achl AGBE aralar1 Archease Atg13 Bcat beat-Va Blimp-1 bol bon Br140 Bsg C3G CAH7 Camta CASK CCAP-R CG11030 CG12502 CG13033 CG13043 CG15544 CG15740 CG15771 CG17290
CG1902 CG2698 CG30197 CG31637 CG31705 CG3308 CG33493 CG34219 CG34353 CG3634 CG3662 CG3764 CG3829 CG4168 CG42340 CG42541 CG42750 CG42788 CG43689 CG4558 CG5611 CG5934 CG7080 CG7378 CG7492
CG7903 CG8745 CG8908 CG9395 CG9636 CG9992 cno cpo dan Dd Dgk Dic4 dock Dora dos dpr20 dpy DUBAI dx e(y)3 eag eca egh Eglp4 EloB
ema EndoB fbl Fbl6 fdl flw form3 Fur2 futsch Gas8 GCS1 gish Glut1 GXIVsPLA2 heca Hex-A iPLA2-VIA jef jp jus kmr krz lama larp LBR
lola luna lute MAN1 mbl meso18E MsR1 mub Nt5b NUCB1 Orcokinin Pbgs Plc21C pns Poxm Ppa pr Prosap ps Pten RabX6 Rbp6 Rbp9 robo1 Sec71
sel Sema1b Sema2b Shawl SK sli slif sm Smr Snmp2 Spn100A SPR sqd ths TkR86C Tsp96F Ubc7 unk upSET Usf Usp32 VGlut wwk zip

Predicted targets whose best site is 8mer (155):
Dyrk2, Dscam2, metro, Ctl2, pxb, mim, CG10311, wake, Rh7, CG46321, zfh1, pigs, Usp1, betaTub60D, CG10137, CG34355, TrpA1, unc-45, DIP-kappa, Pdfr, Ggamma30A, CG4615, Dys, CG2129, ey,
Con, Cpr78Cb, acj6, CG43373, CG8008, Slob, fd3F, CrebA, CG15643, 5-HT2B, aay, hmw, vib, CG43078, CG7110, CG13482, smal, RunxB, DCP2, Adk2, CG12831, FASN2, Mlc2, pum, CG4374,
Cpr66Cb, orb, Sesn, witty, CG13398, Ten-m, CG32772, salm, CG8641, CG8837, CG12912, pan, mei-P26, tna, e, Tim13, CG4497, CG16700, CG34396, cac, CG3071, CG13297, CG34112, Mical, nAChRalpha6,
CG1812, RhoGEF3, Nxf3, tinc, CG5674, ssp2, mamo, dmGlut, bru3, Ten-a, RhoGAP5A, nAChRalpha3, CG13054, Tsp39D, CG34384, Ephrin, run, CG13384, frma, MRP, Gfrl, Rbfox1, CG42540, CG13323, Corin,
Eaat1, msi, ana, CG13300, CG6527, CG32369, Roe1, htl, sty, CG4465, 5-HT1B, CtsL2, CycY, coro, CG15725, wts, Ca-alpha1T, Unr, plx, CG43102, Pde11, CG42404, Frl, Mo25, bab1,
ftz, CG14082, CG46319, CG2258, rdog, dnc, MCU, CG12290, jdp, CG6770, Lmx1a, Rgk2, Ptp99A, Girdin, CG7906, Orct, smash, TkR99D, Dop1R1, Fem-1, CG31156, pdm2, Dbx, CG30460, hid,
CG9164, Abd-B, Kaz-m1, Cpr72Ea, atl
